Aortoiliac Occlusive Disease
Homo sapiens, Harmonizome dataset DisGeNET Gene-Disease Associations

Link: https://www.disgenet.org/browser/0/1/0/C1306762
Set type: disease
Association: gene-disease associations curated from genetic association studies
Measurement: genetic association by data aggregation from genome-wide association and other genetic association studies

Genes (17):
- SELENOP (selenoprotein P)
- HLA-DRB1 (major histocompatibility complex, class II, DR beta 1)
- NCOA5 (nuclear receptor coactivator 5)
- TIMP2 (TIMP metallopeptidase inhibitor 2)
- TXN (thioredoxin)
- MMP9 (matrix metallopeptidase 9)
- RBM45 (RNA binding motif protein 45)
- CTSS (cathepsin S)
- MPO (myeloperoxidase)
- ACE (angiotensin I converting enzyme)
- ASF1A (anti-silencing function 1A histone chaperone)
- SOD2 (superoxide dismutase 2)
- CAT (catalase)
- MMP2 (matrix metallopeptidase 2)
- TIMP1 (TIMP metallopeptidase inhibitor 1)
- CD6 (CD6 molecule)
- TNF (tumor necrosis factor)
